GO term: tRNA (guanine(27)-N2)-dimethyltransferase activity
Species: Mus musculus
Database: Gene Ontology annotations
Description: Catalysis of the reaction: guanosine(27) in tRNA + 2 S-adenosyl-L-methionine = 2 H+ + N(2)-dimethylguanosine(27) in tRNA + 2 S-adenosyl-L-homocysteine.
Identifier: GO:0160248
Parent terms: is a N-methyltransferase activity; is a tRNA (guanine) methyltransferase activity
Aspect: molecular function
Evidence codes: IEA electronic annotation; ISO sequence orthology; ISS sequence or structural similarity

Genes annotated directly (1):
- Trmt1l (tRNA methyltransferase 1 like): enables, ISS; IEA; ISO
